Organism: Danio rerio
Source: Alliance of Genome Resources curated wild-type expression
Aspect: zebrafish anatomy

Genes expressed here (4):
- hoxc8a (homeobox C8a): (Pharyngula:Prim-25, RNA in situ) PMID:17851529
- myhz1.1 (myosin, heavy polypeptide 1.1, skeletal muscle): (Hatching:Pec-fin, RNA in situ) PMID:24523292; (Larval:Protruding-mouth, RNA in situ) PMID:24523292
- myhz1.2 (myosin, heavy polypeptide 1.2, skeletal muscle): (Hatching:Pec-fin, RNA in situ) PMID:24523292; (Larval:Protruding-mouth, RNA in situ) PMID:24523292
- sox11a (SRY-box transcription factor 11a): (Segmentation:14-19 somites, RNA in situ) PMID:10741422

Further genes annotated to more specific terms (1):
nr5a2

Structure: somite 7
Undifferentiated mesodermal component of early trunk segment 7 or metamere, derived from paraxial mesoderm; forms the myotome, sclerotome and perhaps dermatome.
Identifier: ZFA:0000733
Parent terms: is a somite
Child terms with annotated genes: myotome somite 7 (1)
